cel-miR-358.2
Caenorhabditis elegans, TargetScan Worm 6.2

Method: predicted from conserved seed matches in 3' UTRs; 8mer sites are usually the strongest, then 7mer-m8 and 7mer-A1

Predicted targets with a conserved site (36):
- egl-19 (Voltage-dependent L-type calcium channel subunit alpha)
- tsp-14 (Tetraspanin-14)
- unc-70 (Spectrin beta chain)
- sec-24.2 (uncharacterized protein)
- F15B9.10 (TPM domain-containing protein)
- pdi-2 (Protein disulfide-isomerase 2)
- nlp-6 (Neuropeptide-Like Protein)
- let-413 (PDZ domain-containing protein;Protein Scribble homolog let-413)
- W06A7.4 (Transmembrane protein 144)
- glb-13 (Globin-related protein glb-13)
- lam-2 (Laminin-like protein lam-2)
- Y52B11A.4 (GTP-binding protein GEM)
- W03F8.4 (EKC/KEOPS complex subunit TPRKB)
- kin-19 (Casein kinase I isoform alpha)
- pix-1 (SH3 domain-containing protein)
- mrp-1 (ABC-type glutathione-S-conjugate transporter)
- bam-2 (Neurexin-related protein bam-2)
- Y37D8A.4 (SH2 domain-containing protein)
- tatn-1 (Tyrosine aminotransferase)
- R11F4.3
- C09B8.3 (Conserved plasma membrane protein)
- rer-1 (Protein RER1 homolog)
- ZC84.1 (uncharacterized protein)
- memb-1 (Golgi SNAP receptor complex member 2 homolog memb-1)
- ifc-2 (IF rod domain-containing protein;Intermediate Filament, C;Intermediate filament protein ifc-2)
- C05E11.7 (DUF19 domain-containing protein)
- unc-57 (Endophilin-A homolog)
- C18C4.5
- tag-335 (Mannose-1-phosphate guanylyltransferase catalytic subunit beta)
- ets-4 (Transcription factor ets-4)
- ostd-1 (Dolichyl-diphosphooligosaccharide--protein glycosyltransferase subunit 2)
- slc-25A18.1 (Mitochondrial glutamate carrier 1)
- mig-2 (Ras-related C3 botulinum toxin substrate 1;Signal recognition particle protein)
- magu-3 (Guanylate kinase-like domain-containing protein)
- let-60 (Ras protein let-60)
- ostf-4 (Dolichyl-diphosphooligosaccharide--protein glycosyltransferase subunit 4)
